Transcription factor: HOXC12 (homeobox C12)
Species: Homo sapiens
Database: ChEA3 tissue library, retina
Content: genes co-expressed with the factor in samples of this tissue

Co-expressed genes (300):
RP11-45P22.2, RASIP1, SLC25A5P7, RFPL4AL1, OR55B1P, OR52P2P, RP11-489M13.1, MAGEA11, ACTBP9, RP11-254B13.4, AC074019.2, GAPDHP70, HMGA1P6, SERBP1P1, ANP32BP1, RBBP4P5, RFX6, FTH1P10, CIMAP2, EIF4BP8, HNRNPA1P42, HNRNPA1P12, HSPE1P10, SLC35F3, RP11-108B14.4,
HNRNPA1P1, HNRNPA1P67, RP11-153M3.1, RP3-347M6.2, RPL3P12, RP1-278E11.3, KRT83, RPL36P16, RP4-775C13.1, HNRNPA1P37, RP4-592A1.2, MAGEA9B, RP5-979D14.1, RP11-382N13.1, RPS7P12, PNLIPP1, HSPD1P2, RP11-343B22.2, RP1-191J18.65, CCDC169-SOHLH2, AC136616.1, RPL32P34, CDCA4P4, SPIN2A, AC005094.2,
RP11-416L21.1, RP11-1072N2.2, ST13P5, RP11-157F20.1, OR2S1P, MRRFP1, RPL36AP10, GPR3, MMP13, HNRNPA1P65, ACTBP1, GAPDHP27, RPS2P44, KCNH4, DPP3P1, LARP1P1, RP11-438P9.2, KLHL10, GAPDHP15, RPA2P2, RP11-88E18.1, MAG, SYNE4, LLNLR-304A6.2, CHTF8P1,
OR10J1, RP5-836E8.1, RP11-477J21.2, CROCCP2, HNRNPA1P71, RP11-750I4.2, RP11-259P15.1, NPM1P11, RP3-428A13.1, CCNB1IP1P3, MATN3, AC019097.7, ABCD1P3, SPDYC, RP11-417L14.1, CTB-152G17.4, RP11-325E5.4, TTC24, API5P2, GATA1, HMGB3P27, RP11-340M11.1, CTD-2319I12.9, FAM9B, MTND6P12,
RP11-293B7.1, SHC1P2, RP11-568G20.2, AC007238.1, CTD-2353N24.1, AP000361.2, RP4-742C19.12, FKBP4P8, MYO5BP1, RPSAP62, TSPY5P, CHRNA9, RP11-576N17.4, SLC20A1P1, RP11-314A15.2, IGLL4P, HAUS4P1, SNRPGP6, RP11-483E23.9, CTC-457E21.5, FRG2IP, AC008850.3, IGHV3-63, RAB9BP1, OR5D14,
RP11-395A23.1, ERVW-2, RP11-393B14.2, IGLV10-67, TNFSF8, MTND1P33, CSTP2, AP000351.13, OR7E5P, OR10H1, CTD-2282P23.1, MTCYBP8, AC016561.1, MTND3P17, RP11-192C21.3, HMGB3P5, SOX18, RP11-758I14.2, SRRM1P2, RP11-212J19.1, TRAV15, RP5-964H19.4, ELK1P1, RP11-557C9.3, CYP2A7P1,
DEFB112, OR11H2, SS18L2P2, RP11-405F3.2, RP11-568J23.7, OR4R2P, LINC03052, RP11-1036E20.7, RP11-178C3.7, IGHD3-16, GPM6BP3, PDE4DIPP1, RP11-95P2.4, RP11-191A15.4, VN1R66P, IGHV1OR15-9, TAAR9, AC106883.1, RP11-486M3.2, IGKJ3, INGX, TRBV9, RP11-341A22.1, RP11-560A7.1, ADAM6,
RP11-483E23.7, GS1-600G8.4, ADAM20P3, MRPS15P1, KRTAP4-5, MTCO2P20, OR51A2, RP11-132M7.2, OR7E46P, OR4K5, FKBP4P2, RP3-455E7.1, RP11-294L11.1, UBE2V1P11, OR4C15, CTD-2117L12.3, DPH3P2, MAPRE1P3, OR5BN2P, OR5F2P, OR10X1, VN1R7P, TXNP7, OR8H2, POM121L8P,
CTD-2314B22.2, SNRPGP11, OR5G1P, RP11-459O16.7, RP11-72M10.2, RP11-388E23.4, Z95114.7, OR10P1, RP3-455H14.1, IGKV1D-33, RPEP2, BNIP3P41, REXO1L8P, MIPEPP2, OR4A46P, RP11-152F13.10, PRKACG, OR10D3, SLC9A3P2, RP11-472E5.3, ARL2BPP7, AL662852.1, AL929561.1, BX248413.1, CR388407.1,
CR547123.1, CR933783.1, RP11-298E10.1, GAPDHP53, MTCO3P22, TAAR2, RP3-359N14.1, LUZP4P1, MTND3P5, BNIP3P35, RP11-697E23.1, OR10H5, FABP12P1, OR4X1, OR2Q1P, RP11-101K23.1, RP1-43O17.1, IGKV1OR2-2, HDGFL1, RP11-56P9.4, RP11-453N3.7, RP5-937E21.1, TSKS, RP11-169K19.1, IGLV2-33,
B3GNT2P1, SDHCP1, TRMT112P1, RP11-471G13.2, CEACAM21, USP24P1, RP4-633H17.2, AC013269.5, RP11-10L12.1, OR4F5, SOHLH1, MAGEB18, IGBP1P5, MARK2P11, OR8U1, SNRPGP12, REG3G, MTND4P31, RP1-215K18.4, RP13-644M16.3, RP11-548K12.12, EEF1B2P2, LARP7P4, RP11-32B5.2, OR5H8,
ADGRE3, KRT25, AP000593.6, AWAT1, MRPL50P2, RP11-558F24.2, NPM1P23, IGKV5-2, VN1R4, RP11-104C4.2, PRR9, TPSD1, PRAMEF20, BNIP3P32, RP11-435I3.1, RP13-278H16.2, RP11-613F22.7, AC007969.4, RPS27P5, KLF3P2, CTD-2014N11.3, RP1-228P16.7, HSPE1P14, RP11-955H22.2, CTD-2049O17.1
